Organism: Mus musculus
Source: Mouse Genome Informatics, Mammalian Phenotype annotations of single-gene genotypes

Genes whose perturbation gives this phenotype (13):
- Pecam1 (platelet/endothelial cell adhesion molecule 1): Pecam1<tm1Mak>/Pecam1<tm1Mak> PMID:16377626
- Selenon (selenoprotein N): Selenon<tm1Begg>/Selenon<tm1Begg> PMID:23325319
- Snx5 (sorting nexin 5): Snx5<Gt(XA155)Byg>/Snx5<Gt(XA155)Byg> PMID:23526992
- Gak (cyclin G associated kinase): Gak<tm1Noj>/Gak<tm1Noj> PMID:22022498
- Edn2 (endothelin 2): Edn2<tm1Ywa>/Edn2<tm1Ywa> PMID:23676500
- Fstl1 (follistatin-like 1): Fstl1<tm1.1Ning>/Fstl1<tm1.1Ning> PMID:21482757
- Atxn1l (ataxin 1-like): Atxn1l<tm2.1Hzo>/Atxn1l<tm2.1Hzo> PMID:22014525
- Rarb (retinoic acid receptor, beta): Rarb<tm1Vgi>/Rarb<tm1Vgi> PMID:15635054; Rarb<tm1Mma>/Rarb<tm1Mma> PMID:11074013
- Fubp1 (far upstream element (FUSE) binding protein 1): Fubp1<tm1.1Dlev>/Fubp1<tm1.1Dlev> PMID:26774856
- Cby1 (chibby family member 1, beta catenin antagonist): Cby1<tm1Ktkm>/Cby1<tm1Ktkm> PMID:21049041
- Tcf21 (transcription factor 21): Tcf21<tm1Jrt>/Tcf21<tm1Jrt> PMID:10572052
- Hyal3 (hyaluronoglucosaminidase 3): Hyal3<tm1Btr>/Hyal3<tm1Btr> PMID:18762256
- Col27a1 (collagen, type XXVII, alpha 1): Col27a1<tm1.2Rpbh>/Col27a1<tm1.2Rpbh> PMID:22206015

Phenotype: abnormal pulmonary alveolar sac morphology
any structural anomaly of the small terminal dilation of the alveolar ducts around which the alveoli form pocket-like clusters
Identifier: MP:0010902
Synonyms: abnormal air sac morphology
Parent terms: is a abnormal pulmonary acinus morphology
Child terms with annotated genes: abnormal branching involved in alveolar sac morphogenesis (2)
